GO term: (R)-carnitine transmembrane transport
Species: Homo sapiens
Database: Gene Ontology annotations
Description: The process in which (R)-carnitine is transported across a membrane.
Identifier: GO:1902270
Parent terms: is a (R)-carnitine transport; is a carnitine transmembrane transport
Aspect: biological process
Evidence codes: IBA biological aspect of ancestor; IDA direct assay; IEA electronic annotation; IMP mutant phenotype; ISS sequence or structural similarity

Genes annotated directly (3):
- SLC22A1 (solute carrier family 22 member 1): involved in, IEA
- SLC22A5 (solute carrier family 22 member 5): involved in, IDA PMID:10454528; IDA PMID:10966938; IDA PMID:17855766; IMP (has target start location external side of plasma membrane; has target end location cytoplasmic side of plasma membrane; occurs in brain microvascular endothelial cell) PMID:23877104; 2 more
- SLC6A14 (solute carrier family 6 member 14): involved in, IDA PMID:17855766; ISS; IBA
